# SPI1 (Spi-1 proto-oncogene) (part 2 of 15)

Organism: Homo sapiens
Source: GTRD 20.06
Method: at least one ChIP-seq meta-cluster of the factor in the promoter, -1000 to +100 bp from the transcription start site

Bound genes, continued:
AC104758.5, AC104777.2, AC104779.1, AC104794.2, AC104794.3, AC104794.4, AC104794.5, AC104803.1, AC104819.3, AC104823.1, AC104836.1, AC104961.1, AC104982.2, AC104984.1, AC104984.2, AC104985.1, AC105020.1, AC105020.5, AC105020.6, AC105031.2, AC105094.2, AC105105.1, AC105105.2, AC105105.3, AC105105.4,
AC105137.2, AC105150.1, AC105177.1, AC105206.1, AC105227.1, AC105265.3, AC105265.4, AC105275.1, AC105275.2, AC105345.1, AC105390.1, AC105398.1, AC105415.1, AC105924.1, AC105935.1, AC105935.2, AC106028.2, AC106028.3, AC106028.4, AC106028.5, AC106037.2, AC106706.1, AC106712.1, AC106732.1, AC106739.1,
AC106785.2, AC106789.1, AC106795.2, AC106795.5, AC106798.1, AC106799.1, AC106820.3, AC106820.4, AC106864.1, AC106870.1, AC106871.1, AC106872.9, AC106873.1, AC106874.1, AC106886.3, AC107021.1, AC107029.2, AC107068.1, AC107072.1, AC107074.1, AC107079.1, AC107294.1, AC107294.3, AC107308.1, AC107373.2,
AC107375.1, AC107398.2, AC107398.3, AC107463.1, AC107884.2, AC107892.1, AC107905.1, AC107909.2, AC107973.1, AC107982.2, AC107993.1, AC108002.1, AC108025.1, AC108037.1, AC108058.1, AC108063.1, AC108066.1, AC108097.1, AC108102.1, AC108125.1, AC108134.2, AC108134.3, AC108136.1, AC108449.1, AC108449.2,
AC108462.1, AC108463.2, AC108488.1, AC108488.2, AC108516.1, AC108673.2, AC108681.1, AC108693.2, AC108704.1, AC108721.1, AC108727.2, AC108751.4, AC108752.1, AC108863.2, AC108865.2, AC108868.1, AC108868.2, AC109322.1, AC109454.2, AC109460.4, AC109462.1, AC109492.1, AC109597.2, AC109927.2, AC109992.2,
AC110011.1, AC110058.1, AC110285.2, AC110285.4, AC110285.5, AC110285.6, AC110288.1, AC110491.1, AC110597.1, AC110603.1, AC110760.1, AC110769.1, AC110769.2, AC110792.2, AC110792.3, AC111152.2, AC111170.1, AC111170.2, AC111194.1, AC111198.1, AC112187.3, AC112211.1, AC112219.1, AC112219.2, AC112220.2,
AC112220.3, AC112236.2, AC112484.1, AC112503.2, AC112693.1, AC112693.3, AC112721.2, AC112907.1, AC112907.3, AC113133.1, AC113137.1, AC113139.1, AC113143.1, AC113145.1, AC113146.1, AC113167.1, AC113189.1, AC113189.3, AC113192.1, AC113192.3, AC113331.1, AC113347.4, AC113355.1, AC113361.1, AC113398.2,
AC113418.1, AC113608.2, AC113615.1, AC114271.1, AC114316.1, AC114401.1, AC114488.3, AC114489.1, AC114501.3, AC114550.3, AC114730.1, AC114760.2, AC114763.2, AC114776.1, AC114781.2, AC114803.1, AC114808.2, AC114810.1, AC114877.1, AC114928.1, AC114939.1, AC114956.1, AC114956.3, AC115099.1, AC115522.1,
AC115618.1, AC115618.2, AC115622.1, AC116021.1, AC116025.2, AC116035.1, AC116036.2, AC116158.2, AC116312.1, AC116337.3, AC116348.1, AC116348.3, AC116351.2, AC116366.1, AC116447.1, AC116456.1, AC116651.1, AC116667.1, AC116903.1, AC116913.1, AC117383.1, AC117386.2, AC117394.2, AC117402.1, AC117465.1,
AC117473.1, AC117498.1, AC117944.1, AC117945.1, AC118344.1, AC118553.1, AC118555.1, AC118653.1, AC118658.1, AC118754.2, AC118755.2, AC119396.1, AC119403.1, AC119424.1, AC119427.1, AC119677.1, AC120024.1, AC120036.4, AC120053.1, AC120114.2, AC120349.1, AC120498.10, AC120498.2, AC120498.9, AC121320.1,
AC121338.1, AC121338.2, AC121757.1, AC121761.2, AC121764.1, AC121764.2, AC122108.2, AC122134.1, AC122688.2, AC122694.1, AC122710.2, AC122719.2, AC123595.1, AC123595.2, AC123768.2, AC123786.1, AC123905.1, AC123912.1, AC123912.2, AC124016.2, AC124066.1, AC124067.1, AC124067.2, AC124067.4, AC124276.1,
AC124283.1, AC124290.2, AC124312.3, AC124312.4, AC124319.2, AC124861.1, AC124893.1, AC124944.1, AC125257.1, AC125257.2, AC125421.1, AC125421.2, AC125494.1, AC125494.2, AC125494.3, AC125603.3, AC125603.4, AC125613.1, AC126118.1, AC126121.2, AC126175.2, AC126177.3, AC126177.8, AC126178.1, AC126323.6,
AC126696.1, AC126755.3, AC126763.1, AC126773.6, AC127002.2, AC127024.2, AC127024.3, AC127029.2, AC127459.1, AC127496.4, AC127496.5, AC127521.1, AC127522.1, AC127537.1, AC128687.2, AC128709.1, AC128709.3, AC129492.2, AC129510.2, AC129915.3, AC130371.1, AC130456.1, AC130650.1, AC130650.2, AC130710.1,
AC130895.1, AC131009.3, AC131094.1, AC131159.2, AC131212.1, AC131235.3, AC131238.1, AC131274.4, AC131391.1, AC131971.1, AC132192.1, AC132216.1, AC132219.1, AC132807.1, AC132825.3, AC132872.1, AC132872.2, AC132938.2, AC133065.1, AC133106.1, AC133480.1, AC133550.3, AC133552.5, AC133634.1, AC133794.1,
AC133919.1, AC133961.1, AC134043.2, AC134312.3, AC134312.6, AC134349.1, AC134508.1, AC134682.1, AC134772.1, AC134775.1, AC135012.1, AC135012.2, AC135048.2, AC135048.3, AC135050.1, AC135050.4, AC135050.5, AC135166.1, AC135178.2, AC135178.4, AC135178.6, AC135279.4, AC135507.1, AC135782.2, AC135782.3,
AC135803.1, AC135895.1, AC136285.2, AC136424.2, AC136443.3, AC136475.3, AC136475.4, AC136475.5, AC136475.7, AC136475.8, AC136475.9, AC136489.1, AC136618.1, AC136624.1, AC136628.1, AC137579.1, AC137590.1, AC137590.2, AC137630.2, AC137630.3, AC137735.1, AC137834.2, AC137932.3, AC138028.3, AC138028.4,
AC138028.6, AC138057.1, AC138058.1, AC138123.1, AC138207.1, AC138207.4, AC138305.2, AC138331.1, AC138393.3, AC138466.1, AC138466.3, AC138512.1, AC138646.1, AC138761.4, AC138904.3, AC138932.5, AC139100.1, AC139100.2, AC139149.1, AC139493.2, AC139497.1, AC139530.1, AC139720.2, AC139768.1, AC139795.2,
AC139887.1, AC139887.4, AC140118.1, AC140658.2, AC140725.1, AC142472.1, AC144521.1, AC144831.1, AC144836.1, AC145124.1, AC145141.2, AC145207.2, AC145207.6, AC145207.7, AC145285.2, AC145285.3, AC145285.6, AC145423.2, AC145423.3, AC147067.1, AC147067.2, AC147651.3, AC148477.2, AC209154.1, AC211433.2,
AC211476.2, AC215522.3, AC217774.2, AC231533.1, AC232271.1, AC233266.2, AC233280.1, AC233309.1, AC233702.5, AC233702.7, AC233976.1, AC233992.1, AC233992.3, AC234772.2, AC239799.1, AC239800.2, AC239804.1, AC239868.3, AC241644.3, AC242426.2, AC242426.3, AC242842.1, AC242988.1, AC243547.2, AC243571.2,
AC243585.1, AC243585.2, AC243773.1, AC243773.2, AC243829.1, AC243829.2, AC243829.5, AC243830.2, AC243830.3, AC243960.1, AC243960.3, AC243965.2, AC243967.3, AC244034.2, AC244035.2, AC244093.3, AC244100.2, AC244100.4, AC244131.2, AC244197.2, AC244250.1, AC244453.2, AC244502.3, AC244517.12, AC244517.4,
AC244517.9, AC245014.1, AC245014.3, AC245052.1, AC245052.7, AC245060.5, AC245088.2, AC245100.1, AC245140.2, AC245187.1, AC245452.5, AC245519.1, AC245519.2, AC245884.1, AC245884.10, AC245884.8, AC246680.1, AC246785.3, AC246787.2, AC253536.3, AC253576.2, AC254629.1, AC254633.1, ACAA1, ACAA2,
ACAA2P1, ACACA, ACACB, ACAD10, ACAD11, ACAD8, ACAD9, ACADL, ACADM, ACADS, ACADSB, ACADVL, ACAN, ACAP1, ACAP2, ACAP3, ACAT1, ACAT2, ACBD3, ACBD4, ACBD5, ACBD7, ACCS, ACCSL, ACD,
ACE, ACE2, ACE3P, ACER1, ACER2, ACER3, ACHE, ACIN1, ACKR1, ACKR2, ACKR3, ACKR4, ACKR5, ACLY, ACMSD, ACO1, ACO2, ACOD1, ACOT1, ACOT11, ACOT12, ACOT13, ACOT2, ACOT6, ACOT7,
ACOT8, ACOT9, ACOX1, ACOX2, ACOX3, ACOXL, ACOXL-AS1, ACP1, ACP2, ACP3, ACP5, ACP6, ACP7, ACR, ACRBP, ACRP1, ACRV1, ACSBG1, ACSBG2, ACSF2, ACSF3, ACSL1, ACSL3, ACSL4, ACSL5,
ACSL6, ACSM1, ACSM2A, ACSM2B, ACSM3, ACSM4, ACSM5, ACSS1, ACSS2, ACSS3, ACTA1, ACTA2, ACTA2-AS1, ACTB, ACTBP12, ACTC1, ACTE1P, ACTG1, ACTG1P12, ACTG1P15, ACTG1P16, ACTG1P25, ACTL10, ACTL11P, ACTL6A,
ACTL6B, ACTL7B, ACTL8, ACTL9, ACTMAP, ACTN1, ACTN1-DT, ACTN2, ACTN3, ACTN4, ACTR10, ACTR1A, ACTR1B, ACTR2, ACTR3, ACTR3-AS1, ACTR3B, ACTR3C, ACTR5, ACTR6, ACTR6P1, ACTR8, ACTRT2, ACTRT3, ACVR1,
ACVR1B, ACVR1C, ACVR2A, ACVR2B, ACVR2B-AS1, ACVRL1, ACY1, ACY3, ACYP1, ACYP2, AD000671.3, ADA, ADA2, ADAD1, ADAD2, ADAD2-AS1, ADAM10, ADAM11, ADAM12, ADAM15, ADAM17, ADAM18, ADAM19, ADAM20P1, ADAM20P3,
ADAM22, ADAM23, ADAM24P, ADAM28, ADAM29, ADAM30, ADAM32, ADAM33, ADAM7, ADAM7-AS2, ADAM8, ADAM9, ADAMDEC1, ADAMTS1, ADAMTS10, ADAMTS12, ADAMTS13, ADAMTS14, ADAMTS15, ADAMTS16-AS1, ADAMTS16-DT, ADAMTS17, ADAMTS18, ADAMTS19, ADAMTS2,
ADAMTS20, ADAMTS3, ADAMTS4, ADAMTS5, ADAMTS6, ADAMTS7, ADAMTS7P1, ADAMTS7P3, ADAMTS7P4, ADAMTS8, ADAMTS9, ADAMTS9-AS1, ADAMTS9-AS2, ADAMTSL1, ADAMTSL2, ADAMTSL3, ADAMTSL4, ADAMTSL5, ADAP1, ADAP2, ADAR, ADARB1, ADARB2, ADARB2-AS1, ADAT1,
ADAT2, ADAT3, ADCK1, ADCK2, ADCK5, ADCY10, ADCY10P1, ADCY2, ADCY3, ADCY4, ADCY5, ADCY6, ADCY6-DT, ADCY7, ADCY8, ADCY9, ADCYAP1, ADD1, ADD2, ADD3, ADD3-AS1, ADGB, ADGB-DT, ADGRA1, ADGRA2,
ADGRA3, ADGRA3P1, ADGRB1, ADGRB2, ADGRB3, ADGRD1, ADGRD2, ADGRE1, ADGRE2, ADGRE3, ADGRE5, ADGRF1, ADGRF3, ADGRF4, ADGRF5, ADGRG1, ADGRG3, ADGRG4, ADGRG5, ADGRG6, ADGRG7, ADGRL1, ADGRL1-AS1, ADGRL2, ADGRL3,
ADGRL4, ADGRV1, ADH1A, ADH1B, ADH1C, ADH4, ADH5, ADH5P2, ADH5P3, ADH6, ADH7, ADHFE1, ADI1, ADI1P3, ADIG, ADIPOQ, ADIPOQ-AS1, ADIPOR1, ADIPOR2, ADIRF, ADISSP, ADK, ADM, ADM2, ADM5,
ADNP, ADNP-AS1, ADNP2, ADO, ADORA1, ADORA2A, ADORA2A-AS1, ADORA2B, ADORA3, ADPGK, ADPGK-AS1, ADPRH, ADPRHL1, ADPRM, ADPRS, ADRA1B, ADRA1D, ADRA2A, ADRA2B, ADRA2C, ADRB1, ADRB2, ADRB3, ADRM1, ADSL,
ADSS1, ADSS2, ADTRP, AEBP1, AEBP2, AEN, AF001548.1, AF001548.2, AF001550.1, AF015720.1, AF064858.3, AF067845.1, AF067845.4, AF106564.1, AF107885.2, AF111167.1, AF111169.3, AF123462.1, AF124730.1, AF127577.3, AF127936.1, AF129075.2, AF129408.1, AF130359.1, AF131215.2,
AF131215.6, AF131215.7, AF131216.4, AF181450.1, AF186192.3, AF213884.3, AF230666.1, AF230666.2, AF233439.2, AF240627.1, AF241725.1, AF279873.3, AF279873.4, AFAP1, AFAP1-AS1, AFAP1L1, AFDN, AFF1, AFF2, AFF3, AFF4, AFF4-DT, AFG1L, AFG2A, AFG2B,
AFG3L1P, AFG3L2, AFM, AFMID, AFP, AFTPH, AGA, AGA-DT, AGAP1, AGAP1-IT1, AGAP11, AGAP1P2, AGAP2, AGAP2-AS1, AGAP3, AGAP4, AGAP6, AGBL1, AGBL1-AS1, AGBL2, AGBL3, AGBL4-AS1, AGBL4-IT1, AGBL5, AGBL5-AS1,
AGER, AGFG1, AGFG2, AGGF1, AGGF1P8, AGGF1P9, AGK, AGK-DT, AGKP2, AGL, AGMAT, AGMO, AGO1, AGO2, AGO3, AGO4, AGPAT1, AGPAT2, AGPAT3, AGPAT4, AGPAT5, AGPS, AGPS-DT, AGR2, AGR3,
AGRN, AGRP, AGT, AGTPBP1, AGTR1, AGTRAP, AGXT, AGXT2, AHCTF1, AHCY, AHCYL1, AHCYL2, AHCYP3, AHDC1, AHI1, AHI1-DT, AHNAK, AHNAK2, AHR, AHRR, AHSA1, AHSA2P, AHSG, AHSP, AICDA,
AIDA, AIDAP2, AIF1, AIF1L, AIFM1, AIFM1P1, AIFM2, AIFM3, AIG1, AIG1P1, AIM2, AIMP1, AIMP1P1, AIMP2, AIP, AIPL1, AIRE, AIRIM, AIRN, AJ003147.1, AJ003147.2, AJ006995.1, AJ009632.1, AJ009632.2, AJAP1,
AJM1, AJUBA, AK1, AK2, AK3, AK3P3, AK4, AK5, AK6, AK7, AK8, AK9, AKAP1, AKAP1-DT, AKAP10, AKAP11, AKAP12, AKAP13, AKAP17A, AKAP19, AKAP2, AKAP3, AKAP5, AKAP6, AKAP7,
AKAP8, AKAP8L, AKAP8P1, AKAP9, AKIP1, AKIRIN1, AKIRIN1P1, AKIRIN2, AKNA, AKNAD1, AKR1A1, AKR1B1, AKR1B10, AKR1B10P2, AKR1B15, AKR1B1P1, AKR1C1, AKR1C2, AKR1C3, AKR1C4, AKR1C7P, AKR1C8, AKR1D1, AKR1E2, AKR7A2,
AKR7A3, AKR7L, AKT1, AKT1S1, AKT2, AKT3, AKT3-IT1, AKTIP, AL008628.1, AL008635.1, AL008636.1, AL008638.1, AL008638.6, AL008718.2, AL008718.3, AL008721.1, AL008721.2, AL008723.1, AL008729.2, AL008733.1, AL009181.1, AL020994.1, AL020996.1, AL020996.3, AL020997.2,
AL021026.1, AL021153.1, AL021408.1, AL021578.1, AL021707.1, AL021707.3, AL021707.5, AL021707.8, AL021878.2, AL022067.1, AL022157.1, AL022310.1, AL022313.2, AL022313.3, AL022313.4, AL022318.1, AL022322.2, AL022323.3, AL022324.3, AL022328.1, AL022328.3, AL022334.2, AL022724.2, AL023581.1, AL023584.2,
AL023653.1, AL023803.3, AL023806.1, AL023806.2, AL023881.1, AL024474.2, AL024497.1, AL031056.1, AL031123.2, AL031274.1, AL031280.1, AL031281.2, AL031283.3, AL031289.1, AL031428.1, AL031429.2, AL031432.1, AL031432.3, AL031587.4, AL031595.3, AL031599.1, AL031600.3, AL031651.2, AL031658.2, AL031663.3,
AL031665.2, AL031666.3, AL031667.3, AL031668.1, AL031670.1, AL031673.1, AL031674.1, AL031687.1, AL031710.2, AL031716.1, AL031733.2, AL031767.1, AL031768.1, AL031772.1, AL031775.1, AL031775.2, AL031848.1, AL031848.2, AL031985.3, AL033381.2, AL033384.1, AL033384.2, AL033504.1, AL033528.2, AL033539.1,
AL034349.1, AL034374.1, AL034376.2, AL034397.2, AL034428.1, AL034546.1, AL034548.1, AL034550.1, AL035071.2, AL035250.2, AL035404.2, AL035409.1, AL035415.1, AL035420.1, AL035420.2, AL035420.3, AL035425.2, AL035425.4, AL035427.1, AL035458.2, AL035691.1, AL035701.1, AL035706.1, AL049536.1, AL049552.1,
AL049569.1, AL049597.2, AL049612.1, AL049629.1, AL049646.1, AL049648.1, AL049651.2, AL049747.1, AL049775.2, AL049775.3, AL049780.1, AL049780.2, AL049794.2, AL049796.1, AL049812.2, AL049829.2, AL049833.2, AL049836.1, AL049836.2, AL049838.1, AL049840.3, AL049840.5, AL049840.6, AL049871.1, AL049874.3,
AL050320.1, AL050343.2, AL050343.3, AL050344.1, AL050402.1, AL050403.2, AL078581.3, AL078587.1, AL078590.1, AL078604.2, AL078605.1, AL078612.1, AL078645.1, AL080248.1, AL080251.1, AL080276.2, AL080313.1, AL080317.1, AL096677.2, AL096803.4, AL096814.1, AL096869.3, AL109614.1, AL109659.2, AL109811.1,
AL109811.4, AL109838.1, AL109914.1, AL109930.1, AL109933.1, AL109936.2, AL109945.1, AL109976.1, AL110115.1, AL110115.2, AL110292.1, AL110503.1, AL110505.1, AL117190.2, AL117332.1, AL117335.1, AL117336.1, AL117339.4, AL117341.1, AL117378.1, AL117378.2, AL117379.1, AL117382.2, AL118508.2, AL118522.1,
AL118556.1, AL118558.3, AL121583.1, AL121584.1, AL121655.1, AL121672.1, AL121672.3, AL121748.1, AL121757.2, AL121757.3, AL121759.1, AL121759.2, AL121760.1, AL121761.1, AL121772.2, AL121772.3, AL121782.1, AL121790.2, AL121809.2, AL121820.2, AL121823.1, AL121829.2, AL121839.2, AL121845.4, AL121852.1,
AL121885.1, AL121890.3, AL121890.4, AL121890.5, AL121892.1, AL121901.1, AL121904.1, AL121906.1, AL121910.1, AL121917.2, AL121928.1, AL121944.1, AL121970.1, AL121985.1, AL121988.1, AL121992.2, AL121992.3, AL121999.1, AL122008.1, AL122017.1, AL122023.1, AL122035.1, AL122035.2, AL122125.1, AL132642.1,
AL132655.2, AL132656.2, AL132657.2, AL132671.1, AL132711.1, AL132712.1, AL132712.2, AL132765.2, AL132796.1, AL132801.1, AL132821.1, AL132822.1, AL132857.1, AL132989.1, AL133163.3, AL133215.1, AL133232.1, AL133240.1, AL133243.1, AL133243.2, AL133243.3, AL133247.1, AL133268.2, AL133268.3, AL133279.2,
AL133279.3, AL133297.1, AL133299.1, AL133304.1, AL133304.2, AL133329.1, AL133330.1, AL133342.1, AL133343.1, AL133346.1, AL133353.1, AL133368.2, AL133372.2, AL133372.3, AL133387.2, AL133396.2, AL133406.3, AL133410.2, AL133419.1, AL133445.2, AL133453.1, AL133457.1, AL133467.2, AL133481.3, AL133499.1,
AL133520.1, AL133551.1, AL135786.2, AL135787.1, AL135790.1, AL135818.1, AL135818.2, AL135902.2, AL135905.1, AL135908.1, AL135910.1, AL135923.1, AL135934.1, AL135936.1, AL135937.1, AL135960.1, AL135999.3, AL136038.2, AL136090.1, AL136099.1, AL136114.1, AL136115.1, AL136115.2, AL136131.2, AL136131.3,
AL136141.1, AL136146.2, AL136172.1, AL136181.1, AL136298.1, AL136301.1, AL136307.1, AL136309.4, AL136361.1, AL136368.1, AL136439.1, AL136526.1, AL136531.1, AL136980.1, AL136982.2, AL136982.7, AL136985.1, AL136985.2, AL136987.1, AL137001.1, AL137009.1, AL137024.1, AL137026.1, AL137027.1, AL137060.3,
AL137071.1, AL137076.1, AL137078.1, AL137127.1, AL137141.1, AL137230.1, AL137246.2, AL137779.1, AL137784.2, AL137796.1, AL137798.1, AL137802.2, AL137856.1, AL138686.1, AL138689.1, AL138690.1, AL138731.1, AL138733.2, AL138760.1, AL138762.1, AL138767.1, AL138767.2, AL138767.3, AL138812.1, AL138830.1,
AL138831.1, AL138831.2, AL138885.2, AL138895.1, AL138899.1, AL138900.1, AL138900.2, AL138916.1, AL138918.1, AL138921.2, AL138962.1, AL138963.1, AL138966.2, AL138995.1, AL139021.1, AL139022.2, AL139035.1, AL139081.1, AL139099.1, AL139099.2, AL139099.4, AL139118.1, AL139120.1, AL139124.1, AL139130.1,
AL139142.1, AL139193.1, AL139237.1, AL139241.1, AL139246.5, AL139280.1, AL139286.2, AL139288.1, AL139316.1, AL139327.2, AL139348.1, AL139349.1, AL139350.1, AL139383.1, AL139384.2, AL139393.2, AL139412.1, AL139420.2, AL139424.1, AL139807.1, AL139824.1, AL157371.1, AL157387.1, AL157392.3, AL157392.4,
AL157392.5, AL157394.1, AL157396.1, AL157400.1, AL157400.3, AL157400.5, AL157413.1, AL157688.1, AL157709.1, AL157762.1, AL157786.1, AL157813.1, AL157817.1, AL157831.2, AL157832.1, AL157832.2, AL157834.1, AL157871.2, AL157871.5, AL157882.1, AL157884.2, AL157888.1, AL157904.1, AL157932.1, AL157938.2,
AL157955.1, AL158042.1, AL158055.1, AL158071.4, AL158147.1, AL158151.3, AL158151.4, AL158152.2, AL158163.1, AL158166.1, AL158196.1, AL158207.2, AL158211.1, AL158211.2, AL158211.3, AL158211.4, AL158801.3, AL158817.1, AL158832.1, AL158834.1, AL158835.2, AL159153.1, AL159169.3, AL160004.1, AL160006.1,
AL160262.1, AL160286.2, AL160286.3, AL160290.1, AL160291.1, AL160313.1, AL160313.2, AL160408.2, AL160408.3, AL160408.4, AL160408.5, AL160411.1, AL161421.1, AL161457.1, AL161638.2, AL161640.1, AL161668.1, AL161668.2, AL161668.4, AL161669.1, AL161669.3, AL161725.2, AL161729.2, AL161729.3, AL161734.1,
AL161756.1, AL161757.2, AL161757.3, AL161772.1, AL161785.3, AL161793.1, AL161891.1, AL161896.1, AL161909.2, AL161937.1, AL161938.1, AL162151.1, AL162171.1, AL162231.2, AL162258.2, AL162274.1, AL162274.2, AL162311.3, AL162385.2, AL162386.2, AL162390.1, AL162391.1, AL162394.1, AL162399.1, AL162400.1,
AL162412.1, AL162424.1, AL162426.1, AL162430.2, AL162574.1, AL162582.1, AL162591.2, AL162595.2, AL162632.3, AL162713.1, AL162724.1, AL162727.1, AL163953.1, AL163973.3, AL163974.1, AL352979.2, AL352984.1, AL353052.2, AL353150.1, AL353152.1, AL353581.1, AL353593.1, AL353597.1, AL353600.1, AL353612.1,
AL353614.1, AL353622.2, AL353633.1, AL353681.1, AL353699.1, AL353708.1, AL353708.3, AL353732.1, AL353747.2, AL353771.1, AL353801.1, AL353801.2, AL353801.3, AL353803.2, AL353803.4, AL353803.5, AL353807.2, AL353811.1, AL353813.1, AL354696.1, AL354707.1, AL354726.1, AL354733.2, AL354754.1, AL354794.1,
AL354811.1, AL354813.1, AL354824.1, AL354836.1, AL354872.2, AL354892.1, AL354892.2, AL354893.2, AL354919.2, AL354949.1, AL354956.1, AL354977.1, AL354984.1, AL355001.2, AL355073.1, AL355075.2, AL355075.3, AL355075.4, AL355076.2, AL355097.1, AL355102.3, AL355102.5, AL355112.1, AL355140.1, AL355297.2,
AL355297.3, AL355303.1, AL355306.2, AL355312.2, AL355314.1, AL355314.2, AL355336.1, AL355472.2, AL355482.1, AL355482.2, AL355483.1, AL355483.2, AL355490.2, AL355497.2, AL355526.1, AL355537.1, AL355578.1, AL355581.1, AL355596.1, AL355607.1, AL355803.1, AL355810.1, AL355816.1, AL355816.2, AL355870.1,
AL355922.3, AL355922.4, AL355990.2, AL355994.3, AL356017.1, AL356019.1, AL356055.1, AL356108.1, AL356124.2, AL356130.2, AL356277.2, AL356309.1, AL356310.1, AL356311.1, AL356361.2, AL356387.1, AL356414.1, AL356441.1, AL356481.3, AL356488.2, AL356489.1, AL356489.2, AL356580.1, AL356608.1, AL356740.3,
AL356752.1, AL356753.1, AL356859.1, AL356966.1, AL357033.1, AL357033.3, AL357052.1, AL357054.3, AL357054.4, AL357078.1, AL357078.2, AL357127.1, AL357140.2, AL357314.1, AL357315.1, AL357375.1, AL357514.1, AL357518.1, AL357558.1, AL357673.2, AL357793.1, AL357832.1, AL357833.1, AL357873.1, AL357874.2,
AL357936.1, AL358072.1, AL358075.1, AL358115.1, AL358215.2, AL358332.1, AL358334.1, AL358334.3, AL358335.2, AL358394.1, AL358472.3, AL358472.4, AL358473.1, AL358613.2, AL358781.1, AL358790.1, AL358933.1, AL358937.1, AL358972.1, AL359081.1, AL359091.5, AL359094.2, AL359182.1, AL359195.1, AL359232.1,
AL359238.1, AL359258.2, AL359317.1, AL359378.1, AL359382.1, AL359397.1, AL359397.2, AL359475.1, AL359532.1, AL359555.1, AL359636.1, AL359636.2, AL359643.2, AL359693.1, AL359694.2, AL359697.1, AL359710.1, AL359711.2, AL359715.1, AL359715.2, AL359752.1, AL359764.1, AL359878.1, AL359880.1, AL359881.2,
AL359915.1, AL359918.2, AL359921.1, AL359921.2, AL359979.1, AL360012.1, AL360013.2, AL360014.1, AL360089.1, AL360091.2, AL360091.3, AL360157.1, AL360169.1, AL360169.2, AL360181.2, AL360181.4, AL360182.2, AL360268.1, AL360268.2, AL360270.1, AL360270.2, AL365181.3, AL365181.4, AL365184.1, AL365255.1,
AL365258.1, AL365273.1, AL365295.1, AL365318.1, AL365330.1, AL365356.1, AL365356.3, AL365356.4, AL365434.1, AL365436.2, AL389885.1, AL390037.1, AL390066.1, AL390195.1, AL390195.2, AL390208.1, AL390243.1, AL390254.1, AL390719.2, AL390760.1, AL390763.1, AL390774.2, AL390816.1, AL390835.1, AL390856.1,
AL390860.1, AL390961.1, AL391069.1, AL391069.3, AL391095.2, AL391095.3, AL391261.2, AL391262.1, AL391335.1, AL391336.1, AL391421.1, AL391422.3, AL391704.1, AL391834.1, AL391834.2, AL391863.1, AL391863.2, AL391988.1, AL392023.1, AL392023.2, AL392046.1, AL392048.1, AL392083.1, AL392086.1, AL392089.1,
AL392172.1, AL392183.1, AL442067.1, AL442067.2, AL442071.1, AL442125.1, AL442128.2, AL442163.1, AL442638.1, AL445123.1, AL445183.1, AL445190.1, AL445193.2, AL445223.1, AL445228.1, AL445248.1, AL445288.1, AL445309.1, AL445471.2, AL445490.1, AL445493.2, AL445493.3, AL445531.1, AL445584.2, AL445623.1,
AL445645.1, AL445647.1, AL445685.1, AL445933.2, AL449266.1, AL449423.1, AL450003.1, AL450263.1, AL450267.1, AL450270.1, AL450306.1, AL450322.1, AL450344.1, AL450344.2, AL450344.3, AL450468.1, AL450468.2, AL450469.1, AL450990.1, AL450992.1, AL451007.2, AL451042.1, AL451069.2, AL451074.5, AL451085.1,
AL451137.2, AL451140.1, AL451164.1, AL500522.1, AL512283.1, AL512288.1, AL512306.3, AL512357.1, AL512380.2, AL512408.1, AL512444.1, AL512488.1, AL512506.1, AL512598.1, AL512604.3, AL512625.2, AL512643.1, AL512649.2, AL512656.1, AL512770.1, AL512785.1, AL513122.2, AL513128.1, AL513164.1, AL513165.1,
AL513190.1, AL513211.1, AL513285.1, AL513314.1, AL513320.1, AL513321.2, AL513323.1, AL513324.1, AL513327.1, AL513412.1, AL513523.3, AL513523.4, AL513542.1, AL583722.1, AL583722.2, AL583722.3, AL583722.4, AL583803.1, AL583804.1, AL583810.2, AL583810.3, AL583839.1, AL583852.1, AL583859.1, AL589642.1,
AL589642.2, AL589684.1, AL589739.1, AL589743.4, AL589745.2, AL589765.1, AL589765.2, AL589765.4, AL589765.5, AL589765.6, AL589765.7, AL589843.1, AL589935.1, AL589986.1, AL589990.1, AL590068.1, AL590133.1, AL590302.1, AL590302.2, AL590408.1, AL590438.1, AL590440.1, AL590560.2, AL590609.3, AL590644.1,
AL590666.3, AL590705.1, AL590714.1, AL590787.1, AL590867.1, AL591167.1, AL591178.1, AL591212.1, AL591623.1, AL591684.1, AL591686.1, AL591719.2, AL591767.1, AL591845.1, AL591848.3, AL591848.4, AL592071.1, AL592114.3, AL592146.1, AL592148.3, AL592166.1, AL592182.1, AL592211.1, AL592295.4, AL592301.1,
AL592430.1, AL592431.1, AL592494.2, AL596087.3, AL596094.1, AL596188.1, AL596202.1, AL596223.2, AL596244.1, AL596325.2, AL603756.1, AL603839.1, AL603839.2, AL603840.1, AL606468.1, AL606491.1, AL606519.1, AL606534.2, AL606760.2, AL606834.2, AL606970.1, AL606970.2, AL611929.1, AL627171.1, AL627309.3,
AL627443.1, AL645465.1, AL645608.1, AL645608.2, AL645608.4, AL645608.7, AL645608.8, AL645924.1, AL645939.4, AL645941.1, AL645941.3, AL646090.1, AL662797.1, AL662844.3, AL662844.4, AL663074.1, AL669970.2, AL671710.1, AL672277.1, AL683813.1, AL691403.2, AL691420.1, AL691432.2, AL691482.3, AL713851.2,
AL713965.1, AL731537.2, AL731555.1, AL731566.3, AL731568.1, AL731571.1, AL731575.1, AL731577.1, AL731577.2, AL731684.1, AL732292.2, AL732314.6, AL732323.1, AL732437.1, AL772337.2, AL807740.1, AL807752.3, AL807752.5, AL807757.2, AL807761.3, AL844908.2, AL845311.1, AL928596.1, AL928654.2, AL929236.1,
AL929472.3, ALAD, ALAS1, ALAS2, ALB, ALCAM, ALDH16A1, ALDH18A1, ALDH1A1, ALDH1A2, ALDH1A3, ALDH1A3-AS1, ALDH1B1, ALDH1L1, ALDH1L1-AS1, ALDH1L1-AS2, ALDH1L2, ALDH2, ALDH3A1, ALDH3A2, ALDH3B1, ALDH3B2, ALDH4A1, ALDH5A1, ALDH6A1,
ALDH7A1, ALDH8A1, ALDH9A1, ALDOA, ALDOB, ALDOC, ALG1, ALG10, ALG10B, ALG11, ALG12, ALG13, ALG14, ALG1L10P, ALG1L11P, ALG1L2, ALG1L5P, ALG1L9P, ALG2, ALG3, ALG3P1, ALG5, ALG6, ALG8, ALG9,
ALK, ALKAL1, ALKAL2, ALKBH1, ALKBH2, ALKBH3, ALKBH3-AS1, ALKBH4, ALKBH5, ALKBH6, ALKBH7, ALKBH8, ALMS1, ALMS1P1, ALOX12, ALOX12B, ALOX12P2, ALOX15, ALOX15P2, ALOX5, ALOX5AP, ALOXE3, ALPK1, ALPK2, ALPK2-AS1,
ALPK3, ALPL, ALS2, ALS2CL, ALX3, ALYREF, AMACR, AMANZI, AMBN, AMBP, AMBRA1, AMD1, AMD1P1, AMDHD1, AMDHD2, AMER1, AMFR, AMHR2, AMIGO1, AMIGO2, AMIGO3, AMMECR1, AMMECR1L, AMN, AMN1,
AMN1-AS1, AMOT, AMOTL1, AMOTL2, AMPD1, AMPD2, AMPD3, AMPH, AMT, AMY2A, AMY2B, AMZ1, AMZ2, AMZ2P1, ANAPC1, ANAPC10, ANAPC11, ANAPC13, ANAPC15, ANAPC16, ANAPC2, ANAPC4, ANAPC5, ANAPC7, ANG,
ANGEL1, ANGEL2, ANGPT1, ANGPT2, ANGPT4, ANGPTL1, ANGPTL2, ANGPTL3, ANGPTL4, ANGPTL5, ANGPTL6, ANGPTL8, ANK1, ANK2, ANK3, ANKAR, ANKDD1A, ANKDD1B, ANKEF1, ANKFN1, ANKFY1, ANKH, ANKHD1, ANKHD1-DT, ANKHD1-EIF4EBP3,
ANKIB1, ANKK1, ANKLE1, ANKLE2, ANKMY1, ANKMY2, ANKRA2, ANKRD1, ANKRD10, ANKRD11, ANKRD11-AS2, ANKRD11-DT, ANKRD11P1, ANKRD12, ANKRD13A, ANKRD13B, ANKRD13C, ANKRD13C-DT, ANKRD13D, ANKRD16, ANKRD17, ANKRD17-DT, ANKRD18B, ANKRD18EP, ANKRD19P,
ANKRD2, ANKRD20A11P, ANKRD20A18P, ANKRD20A5P, ANKRD22, ANKRD23, ANKRD24, ANKRD26, ANKRD27, ANKRD28, ANKRD29, ANKRD30A, ANKRD30B, ANKRD31, ANKRD33, ANKRD33B, ANKRD34A, ANKRD34B, ANKRD35, ANKRD36, ANKRD36B, ANKRD36BP1, ANKRD36BP2, ANKRD36C, ANKRD37,
ANKRD39, ANKRD40, ANKRD40CL, ANKRD42, ANKRD42-DT, ANKRD44, ANKRD44-AS1, ANKRD44-IT1, ANKRD46, ANKRD49, ANKRD49P2, ANKRD50, ANKRD52, ANKRD53, ANKRD54, ANKRD55, ANKRD55-AS1, ANKRD6, ANKRD61, ANKRD62, ANKRD62P1, ANKRD63, ANKRD65, ANKRD66, ANKRD7,
ANKRD9, ANKS1A, ANKS1B, ANKS3, ANKS4B, ANKS6, ANKUB1, ANKZF1, ANLN, ANO1, ANO10, ANO2, ANO3, ANO4, ANO6, ANO7, ANO8, ANO9, ANOS1, ANP32A, ANP32AP1, ANP32B, ANP32BP1, ANP32D, ANP32E,
ANPEP, ANTKMT, ANTXR1, ANTXR2, ANTXRL, ANXA1, ANXA11, ANXA13, ANXA2, ANXA2R, ANXA2R-AS1, ANXA3, ANXA4, ANXA5, ANXA6, ANXA7, ANXA9, AOAH, AOAH-IT1, AOC1, AOC2, AOC3, AOC4P, AOPEP, AOX1,
AOX2P, AP000146.1, AP000233.1, AP000235.1, AP000240.1, AP000254.2, AP000255.1, AP000265.1, AP000282.1, AP000302.1, AP000345.2, AP000347.2, AP000350.5, AP000355.1, AP000365.1, AP000402.1, AP000424.2, AP000426.1, AP000432.1, AP000439.3, AP000462.1, AP000470.1, AP000472.1, AP000477.1, AP000487.2,
AP000542.3, AP000547.3, AP000553.2, AP000593.3, AP000640.1, AP000692.2, AP000697.1, AP000721.2, AP000753.1, AP000755.1, AP000755.2, AP000757.2, AP000763.4, AP000769.2, AP000777.1, AP000777.2, AP000781.1, AP000785.1, AP000786.1, AP000808.1, AP000821.1, AP000842.1, AP000879.2, AP000892.1, AP000892.3,
AP000893.2, AP000894.3, AP000894.4, AP000911.1, AP000919.4, AP000936.1, AP000941.1, AP000943.1, AP000944.1, AP000997.2, AP001007.2, AP001007.3, AP001020.2, AP001020.3, AP001025.1, AP001029.1, AP001033.2, AP001046.1, AP001056.1, AP001062.1, AP001062.2, AP001062.3, AP001063.1, AP001065.2, AP001099.1,
AP001107.2, AP001107.3, AP001107.4, AP001107.5, AP001107.6, AP001109.1, AP001116.1, AP001117.1, AP001120.1, AP001157.1, AP001160.2, AP001160.3, AP001172.1, AP001178.1, AP001178.3, AP001180.2, AP001189.3, AP001189.4, AP001189.5, AP001266.2, AP001267.1, AP001267.2, AP001267.4, AP001269.4, AP001318.1,
AP001330.1, AP001330.4, AP001341.1, AP001350.1, AP001360.1, AP001363.1, AP001363.2, AP001372.1, AP001372.3, AP001381.1, AP001412.1, AP001429.1, AP001432.1, AP001434.1, AP001437.1, AP001439.1, AP001453.1, AP001453.2, AP001458.1, AP001469.1, AP001469.2, AP001469.3, AP001486.2, AP001496.1, AP001496.2,
AP001527.1, AP001596.1, AP001596.2, AP001599.1, AP001604.1, AP001610.3, AP001615.1, AP001619.1, AP001619.2, AP001625.1, AP001625.2, AP001626.1, AP001628.1, AP001652.1, AP001781.1, AP001790.1, AP001880.2, AP001922.2, AP001922.3, AP001922.6, AP001970.1, AP001972.1, AP001972.2, AP001972.4, AP001978.1,
AP001999.1, AP002008.1, AP002336.1, AP002340.1, AP002358.1, AP002433.1, AP002439.1, AP002478.2, AP002761.2, AP002761.4, AP002768.1, AP002770.1, AP002802.1, AP002807.1, AP002812.3, AP002815.1, AP002840.1, AP002856.3, AP002892.2, AP002893.1, AP002907.1, AP002993.1, AP003027.1, AP003031.1, AP003049.2
